GOBP_NEGATIVE_REGULATION_OF_INTRACELLULAR_TRANSPORT
Homo sapiens, MSigDB 2026.2.Hs, GO biological process

negative regulation of intracellular transport

Exact source: GO:0032387

Members (43):
- ALDH7A1 (aldehyde dehydrogenase 7 family member A1)
- NFKBIA (NFKB inhibitor alpha)
- CRYAB (crystallin alpha B)
- UFM1 (ubiquitin fold modifier 1)
- RBM10 (RNA binding motif protein 10)
- ABCA2 (ATP binding cassette subfamily A member 2)
- YWHAB (tyrosine 3-monooxygenase/tryptophan 5-monooxygenase activation protein beta)
- MTMR4 (myotubularin related protein 4)
- CRYAA (crystallin alpha A)
- FERMT1 (FERM domain containing kindlin 1)
- SUMO1 (small ubiquitin like modifier 1)
- NUP153 (nucleoporin 153)
- INSIG1 (insulin induced gene 1)
- DDX39A (DExD-box helicase 39A)
- RAB23 (RAB23, member RAS oncogene family)
- VPS35 (VPS35 retromer complex component)
- ARFIP1 (ARF interacting protein 1)
- LRRK2 (leucine rich repeat kinase 2)
- MRLN (myoregulin)
- PARK7 (Parkinsonism associated deglycase)
- SP100 (SP100 nuclear body protein)
- BARD1 (BRCA1 associated RING domain 1)
- MDFIC (MyoD family inhibitor domain containing)
- CHP1 (calcineurin like EF-hand protein 1)
- YWHAE (tyrosine 3-monooxygenase/tryptophan 5-monooxygenase activation protein epsilon)
- APOD (apolipoprotein D)
- CABP1 (calcium binding protein 1)
- ARHGAP8 (Rho GTPase activating protein 8)
- SNX3 (sorting nexin 3)
- ARHGAP1 (Rho GTPase activating protein 1)
- PCSK9 (proprotein convertase subtilisin/kexin type 9)
- MIR17 (microRNA 17)
- MIR185 (microRNA 185)
- SIRT6 (sirtuin 6)
- SNX12 (sorting nexin 12)
- MIR27B (microRNA 27b)
- SUFU (SUFU negative regulator of hedgehog signaling)
- SLN (sarcolipin)
- PLN (phospholamban)
- FAM76B (family with sequence similarity 76 member B)
- RANGAP1 (Ran GTPase activating protein 1)
- TPR (translocated promoter region, nuclear basket protein)
- CD36 (CD36 molecule (CD36 blood group))
